# calcium ion binding involved in regulation of postsynaptic cytosolic calcium levels

Organism: Homo sapiens
Source: SynGO

Annotated genes (1):
- CALB1 (calbindin 1): PMID 9037080 (intacttissue, optical, knockout)

GO term: GO:0099567
